# Hereditary sensory and autonomic neuropathy type 6

Organism: Homo sapiens
Source: Orphanet rare diseases and associated genes

A rare hereditary sensory and autonomic neuropathy characterized by hypotonia in infancy, variable psychomotor retardation, markedly impaired pain sensitivity with poorly healing distal ulcerations and painless fractures leading to joint deformities and amputation of fingers and toes, altered deep tendon reflexes, and dysautonomic symptoms including hypohidrosis and heat intolerance, chronic diarrhea, pupillary abnormalities, or urinary incontinence. Sensorineural hearing loss has also been reported. The severity of the disease is highly variable, with severe cases being potentially lethal in infancy.

Associated genes (1):
- DST (dystonin): disease-causing germline mutation(s), PMID:22522446

Identifier: ORPHA:314381
Parent terms: is a Autosomal recessive hereditary sensory and autonomic neuropathy
